Transcription factor: ZNF521 (zinc finger protein 521)
Species: Homo sapiens
Database: DoRothEA, low-confidence levels D and E
Confidence scale: A (highest, curated) to E (lowest, predicted from motifs or co-expression)

Confidence E, positive mode of regulation (678):
SLC25A43, SNED1, GSTM5, RHOJ, SLC35G2, PTPRA, CLIC2, NFIB, MAP3K12, ADGRG6, CLSTN2, PRCP, LRRC4B, FLT3LG, SYT15, CLCN4, PMP22, ROBO3, EBF3, OAS2, LHFPL6, STARD9, VASH2, DIPK2B, TNFSF10,
EML1, GLG1, SERPINI1, FSCN1, TSPAN18, LAMB2, CTSK, FAM162B, MEX3B, KIF17, HLA-DMA, SPARC, FLRT2, SPIN1, ANXA2R, MMP16, LDB2, PDGFRL, NAALADL1, LRRC75A, SORBS3, MDFIC, VCAM1, BHMT2, ARHGAP29,
YPEL4, GPRC5B, HEY2, IGSF10, HLA-DPB1, GIMAP8, PDCD1LG2, MMRN2, SLC9A9, SMARCA2, MYO5C, MRC2, WASHC2C, CCDC136, STON2, CD302, SLC41A3, MAPRE2, PLCB4, FUT8, ARHGAP12, KLHL14, PLSCR4, RERG, ATP1B2,
KCTD12, ARHGAP20, TMEM255A, LPCAT2, CPEB1, GLT8D1, FLT4, ARHGAP15, TRANK1, MCUB, ZFPM2, NOTCH3, CYGB, ITGBL1, THSD1, GLI3, LRP6, FEZ1, HSD17B11, GLI1, NHSL2, CD34, ART4, EVC2, FGF11,
CXCL12, SOX5, HNMT, EMCN, MIR1915HG, OLFML2A, ARHGAP28, NOVA2, OSBPL10, BCAM, ABCB4, MPDZ, OLFM1, GPNMB, COL3A1, ASB9, ARHGEF15, CSGALNACT1, MXRA8, CNPY4, AMHR2, DSEL, PPM1M, ELK3, APOBEC3C,
FGD1, ZNF704, RASAL2, ADAMTS5, DISC1, FBLN1, IFFO1, PPFIA2, CYBRD1, KCNJ12, BNC2, GAL3ST4, GCK, TSPAN11, C1QTNF7, TCEAL8, SRGAP2B, CDH6, DENND2A, GORAB, ACVR1, ZNF366, GUCY1A1, COL21A1, IFITM1,
OAS1, ODAD4, IQCK, PBX1, RBPJ, ECSCR, PIEZO2, JAM2, C17orf58, SFXN3, ADAM22, RBFOX2, TBC1D5, MYRIP, EPHX1, KLHL33, SSC5D, CALHM2, SEPTIN4, COL1A2, APLNR, LCA5, NR2F2, COL14A1, DPP4,
OLFML3, CNRIP1, NRP2, DDR2, NPR1, NTN4, CDH5, JAM3, ARHGEF6, TMOD2, ZNF792, TMEM252, GXYLT2, BEX4, TRERF1, ZFTA, AVPR2, LRFN5, HACD4, GNG2, BICRAL, FOXC2, GRID1, EGFL7, ANKRD45,
CPQ, TMEM44, GCSAML, PEAR1, CCDC102B, PDE1A, LEPR, CEP112, RAPGEF4, ISLR, LVRN, TCEAL7, SLC2A10, AMOT, PODN, TMEM98, EHBP1, FXYD6, C2orf81, LRP5, DNM3, FAM78B, SVEP1, TACR1, TSPAN9,
DNM1, ATL1, PRRX1, CFH, DAB2, PLS3, DACH1, MEOX1, ISM1, SESN3, TSKS, NHLRC4, GBP4, TMEM273, VPS35L, XRCC1, ST3GAL5, GDPD5, COL6A3, CTHRC1, EFCC1, SEMA6A, TGFBR2, PDE7B, NYNRIN,
LMO4, ELMO1, ADD3, DPYSL3, KIAA1755, KIAA1671, MAF, PTK2, FAM180A, ARMH4, CRTAP, DAPK1, VEGFC, CPT1C, KIRREL1, MAN1C1, FAP, SULF2, DPYSL2, GRK5, CDON, TRPV2, VASH1, ABCA10, TTC28,
VIM, AFAP1L1, TOX, DOK6, TCF4, PDGFRB, GIMAP2, PBX3, CYP4V2, F10, SSPN, FAM181B, FKBP7, PLXND1, BCL6B, BHLHE22, CDH24, ARHGEF10, RECK, FKBP9, NDN, PRICKLE1, IFIT3, LOXL3, ZNF385D,
PROS1, GIPC2, SCN9A, FBN1, ZDHHC15, JAZF1, ABI3BP, NPAS3, VEGFD, NRN1, SCARA5, NOX4, PAMR1, CYB5D2, FGD5, SCARB1, SELENOP, PCDH17, NTAN1, ZNF532, ADAMTS10, GALM, MEOX2, LRRCC1, RAET1G,
TNS3, ZFHX4, PCDH19, MEIS2, ARNT2, CHST7, RELN, SDC2, ADGRL4, BEND5, CARD10, NT5E, PPFIBP1, ROBO4, RGL1, POGLUT2, RBMS2, SPMIP4, ITM2A, MEF2C, ABLIM3, EDA, CCDC8, PLXDC2, SYNE1,
DNAJC18, CPXM2, COL6A1, CNTLN, COL5A2, CTTNBP2, LRRN4CL, PLCB2, PTCH1, ANK1, GIMAP1, NPR2, NID2, ITGA11, EMX2, NR3C1, OLFML2B, FAM171A1, HOXD8, ANGPTL2, PSIP1, STXBP1, GPR173, KCNN3, EBF1,
OPCML, ANTXR1, MAP1A, USHBP1, VAT1L, ABCA8, WNT5A, SH3BGRL, SHE, STK32B, SHANK3, ABCB1, CMTM3, LIPC, CIT, TSHZ2, SOBP, SUFU, SLC40A1, PCDH18, MTCL2, FZD7, TLL1, DCN, PRKG2,
TMCC2, GABPA, RASL12, TEK, APOBEC3G, OLFML1, BGN, ASAP3, PRIM2, MFAP4, PLA2R1, PLPPR4, WLS, FGF12, CA5B, FAM171B, ACE, REM1, EFNB2, FRY, SLIT3, FGF13, WIPF1, SNX18, BTN2A2,
ROBO1, LRRC17, NMNAT2, LDAF1, VSTM4, ZNF618, FIGN, CEP126, NFIX, PRTFDC1, LTBP2, PALMD, MYCT1, PRKAR2B, SCN2B, MCC, PGM5, TMEM119, PCOLCE, ZNF462, LIPA, SLC17A7, LEPROT, THSD7A, DNAJC6,
CALCRL, HEPH, CLDN11, PLCXD3, CLEC4F, ISLR2, AMPH, MTA3, CCM2L, RFTN2, SULF1, MDFI, RORB, NRIP2, HIBADH, HHIPL1, FKBP10, SPON2, IGDCC4, ADAM33, FAM13C, ITGB4, TRIL, GNG11, HTRA1,
KLHL3, RAB3IL1, PLEKHA5, SRGAP2, GALNT16, TLR3, GPR176, RASSF9, RNF144A, STOX2, CFI, MINDY4, PPP3CA, KCND2, CHN1, KLHL4, LMO2, ANG, LRRN2, CACHD1, SMAD1, NALF1, GPX8, VAT1, HVCN1,
DCLK1, VILL, TNXB, DZIP1, BTN2A1, RUNX1T1, DOCK1, CYYR1, NDRG4, GALNT11, ADAMTS16, STEAP2, KIF3C, RUNDC3B, BST1, PDE2A, CLEC11A, LRRC70, BMX, UBTD2, CALHM5, ADGRL2, TSPAN4, COLEC12, ABCG2,
FMO1, CBLN3, ANKRD6, CDH11, FHL5, CADM3, FAM124B, PCDH12, KCNT2, NAV3, ITSN1, FREM1, ADAMTS7, GNG12, SLC1A7, MAGEE1, KCNJ8, SERPING1, GALNT8, TMEM150C, MAGED2, ERG, STAC, CCDC170, MFAP2,
TRIM2, MARVELD1, CLIP3, SPATA7, LHX6, TIMP2, ACKR4, HLF, PALM, TBX18, RNF182, PRTG, TIE1, MAML3, ZNF423, GIMAP4, IFT52, NRROS, LRP1, RBM43, GUCY1B1, PAPLN, SCN1B, KRT222, FCER1A,
EDNRA, CPNE2, RAB3C, ZNF519, LUM, CCN5, RIN2, SGCE, PLXNC1, MANBA, CEP68, NMT2, ADGRA2, GPC6, BMP4, FBLN2, GLT8D2, CHRD, CD109, PTPRM, PECAM1, GAS1, NREP, LRRC2, PREX2,
CHST14, CERCAM, FAT4, TK2, ESR1, FLI1, NR2F1, CYTL1, CSRNP3, ECM2, SLC66A3, IL17RD, SLC16A4, SPTBN1, CLEC14A, HSPA12B, GARNL3, SEMA6C, ARPIN, RTN4RL2, CC2D2A, CLEC1A, SALL2, CD276, CYP39A1,
CGNL1, KLF12, RNF130, BOC, PARVA, DDX60, ITGB1BP1, LRIG3, FBXL7, NRP1, NDRG3, FAM117A, PGR, TRAM2, CTSO, NAALAD2, C6orf141, PRRG3, C2CD2, KCTD1, L3MBTL3, ZNF608, GRIP2, EXT2, ASAP2,
BAALC, DYNC2H1, SLC24A1, ZEB2, C1orf115, EPB41L2, TMEM185A, BICC1, TMEM100, GLI2, LINGO1, TSHZ1, LRRC49, LAMA4, PURG, CORO2B, HOXA3, TMEM35A, SNCAIP, TULP3, TM4SF18, CCDC178, RAMP2, FXYD2, ARL15,
ENOX1, YEATS2, SFRP2
